Organism: Mus musculus
Source: RegNetwork

Targets (8):
- Uba7 (ubiquitin-like modifier activating enzyme 7)
- Rigi (RNA sensor RIG-I)
- Rnf135 (ring finger protein 135)
- Nlrx1 (NLR family member X1)
- Isg15 (ISG15 ubiquitin-like modifier)
- Mavs (mitochondrial antiviral signaling protein)
- Dhx58 (DExH-box helicase 58)
- Sfn (stratifin)

Regulator: Trim25 (tripartite motif-containing 25)
